mitochondrial complex IV deficiency nuclear type 2
Drosophila melanogaster, Alliance of Genome Resources disease annotations

A COX deficiency, infantile mitochondrial myopathy that has material basis in compound heterozygous mutation in the SCO2 gene on chromosome 22q13.

Identifier: DOID:0080357
Synonyms: CEMCOX1; fatal infantile cardioencephalomyopathy due to cytochrome c oxidase deficiency 1; fatal infantile cytochrome c oxidase deficiency with cardioencephalomyopathy; MC4DN2
Parent terms: is a COX deficiency, infantile mitochondrial myopathy; is a autosomal recessive disease
Evidence codes: IEA electronic annotation

Associated genes (1):
- Scox (Synthesis of cytochrome c oxidase): implicated via orthology, IEA based on SCO2 (Hsa)
